pupa
Drosophila melanogaster, FlyBase phenotype annotations (phenotypic class, or the anatomical structure affected)

The pupa is the name given to the organism at the period of the life cycle that begins once larval/pupal apolysis is complete, as indicated by the expulsion of the larval armature. Early in this stage the legs and wings reach full extension along the abdomen. The stage ends when the pupal cuticle separates from the underlying epidermis (pupal/adult apolysis), and the eye cup becomes yellow at its periphery. The duration of this stage is approximately 32 hours at 25 degrees C, and spans from 132.2-164.3 hours after egg laying, or is the period of 12.2-44.3 hours after puparium formation.

Identifier: FBbt:00002953
Parent terms: is a organism
Child terms with annotated genes: pupal tracheal system (23); pupal tagma (4); pupal integumentary system (4); pupal nervous system (3)

Genes whose perturbation gives this phenotype (51):
- Alk (Anaplastic lymphoma kinase): Alk<F1251L> PMID:35972154; Alk<Y1355S> PMID:35972154
- Antp (Antennapedia): Antp<72j> PMID:27585844
- beta-Spec (beta Spectrin): β-Spec<G0198>
- br (broad): br<G0318>
- Cam (Calmodulin): Cam<7> PMID:9409836
- Cchl (Cytochrome c heme lyase): Cchl<G6848> PMID:27585844
- coro (Coronin): coro<ex8> PMID:27585844
- crc (cryptocephal): crc<R6> PMID:10924469; crc<1> PMID:32938929; crc<1> PMID:10924469
- crol (crooked legs): crol<04418> PMID:9521911; crol<04418> (pupal stage P5) PMID:9521911
- CSN5 (COP9 signalosome subunit 5): CSN5<3> PMID:10531038; CSN5<2> PMID:10531038; CSN5<L4032> PMID:10531038
- cub (currant bun): cub<2> PMID:8683095
- DENR (Density regulated protein): DENR<KO> PMID:32938929
- drl (derailed): drl<P456> PMID:10359803
- EcR (Ecdysone receptor): EcR<RNAi.hs.PL> PMID:10985382
- Eno (Enolase): Eno<e01615> PMID:27585844
- fon (fondue): fon<MB11923> PMID:27585844; fon<Δ24A> PMID:27585844; fon<Δ17A> PMID:27585844
- ftz-f1 (ftz transcription factor 1): ftz-f1<RNAi.hs.cCa> PMID:10985382
- Galphas (G protein alpha subunit s): Gαs<B19> PMID:11454767
- Hsc70-3 (Heat shock protein 70 cognate 3): Hsc70-3<G0407>
- Idh3b (Isocitrate dehydrogenase 3b): Idh3b<1> PMID:10983989
- Ilp8 (Insulin-like peptide 8): Ilp8<ag55> PMID:34099654; Ilp8<ag51> PMID:34099654; Ilp8<ag54> PMID:34099654; 1 more
- l(1)1Fc (lethal (1) 1Fc): l(1)1Fc<6> PMID:27585844
- l(1)EN6 (lethal (1) from Eugene Nonautonomous 6): l(1)EN6<1> PMID:27585844
- l(1)G0184 (lethal (1) G0184): l(1)G0184<G0184>
- l(1)G0268 (lethal (1) G0268): l(1)G0268<G0268>
- l(2)gl (lethal (2) giant larvae): l(2)gl<+tMd> PMID:3036370
- Lgr3 (Leucine-rich repeat-containing G protein-coupled receptor 3): Lgr3<ag1> PMID:34099654
- Lkr (Leucokinin receptor): Lkr<f02594> PMID:26401953
- Mitofilin (mitofilin): Mitofilin<LL02849> PMID:28904209
- mnd (minidiscs): mnd<2> PMID:10727855; mnd<14> PMID:10727855; mnd<5> PMID:10727855; 23 more
- Myc (Myc): Myc<G0291>; Myc<G0139>
- Nf1 (Neurofibromin 1): Nf1<E1> PMID:17114577; Nf1<E2> PMID:17114577; Nf1<E4> PMID:17114577
- Pdk1 (Phosphoinositide-dependent kinase 1): Pdk1<33> PMID:29514084
- Pex7 (Peroxin 7): Pex7<MI14471> PMID:30389805
- Pka-R1 (Protein kinase, cAMP-dependent, regulatory subunit type 1): Pka-R1<MI00323> PMID:27585844
- plx (pollux): plx<MI02460> PMID:27585844
- PolE1 (DNA polymerase epsilon subunit 1): PolE1<pl10R> PMID:21898761
- Rho1 (Rho1): Rho1<k02107b> PMID:27585844
- Rip11 (Rab11 interacting protein): Rip11<G0297>
- rtv (retroactive): rtv<G17427> PMID:27585844
- Spn28Dc (Serpin 28Dc): Spn28Dc<Δ2> PMID:22227521
- Tb (Tubby): Tb<1>
- Ten-m (Tenascin major): Ten-m<MI02844> PMID:27585844
- Tig (Tiggrin): Tig<x> PMID:9521906; Tig<A1> PMID:9521906
- Tps1 (Trehalose-6-phosphate synthase 1): Tps1<k08903> PMID:32679096
- Treh (Trehalase): Treh<cs1> PMID:32679096
- Trf2 (TATA box binding protein-related factor 2): Trf2<G0039> PMID:17948312
- trol (terribly reduced optic lobes): trol<G0412>
- Trxr1 (Thioredoxin reductase 1): Trxr1<G0481> PMID:27585844
- Unc-76 (Uncoordinated 76): Unc-76<G0333>
- wts (warts): wts<e26-1> PMID:9988268

Further genes annotated to more specific terms (29):
Atg8a Awh bnl Cdk8 Clk cos crp CycC Eip74EF ems Hr38 ida kay kkv Kr-h1 Max mir-14 mldr mnb morgue Nuak pho pio scu Set8
Sox14 Swip-1 Tango1 TP53INP
